# Sleep disturbance (part 1 of 2)

Organism: Homo sapiens
Source: Human Phenotype Ontology gene annotations
Further genes annotated only to more specific terms: 307

An abnormal pattern in the quality, quantity, or characteristics of sleep.

Genes with this phenotype in their diseases (345):
- SLC35C1: Leukocyte adhesion deficiency type II (ORPHA:99843, frequent)
- PFN1: Amyotrophic lateral sclerosis (ORPHA:803, occasional)
- ASXL3: Bainbridge-Ropers syndrome (ORPHA:352577, occasional)
- EBF3: Distal deletion 10q syndrome (ORPHA:96148, occasional)
- GNS: mucopolysaccharidosis type 3D (OMIM:252940, 3/3)
- TNPO3: Primary biliary cholangitis (ORPHA:186, occasional)
- HDAC4: neurodevelopmental disorder with central hypotonia and dysmorphic facies (OMIM:619797, 3/4); 2q37 microdeletion syndrome (ORPHA:1001, occasional); 2q37 microdeletion syndrome (OMIM:600430, 3/4)
- AGA: Aspartylglucosaminuria (ORPHA:93, occasional)
- MED12L: Nizon-Isidor syndrome (OMIM:618872, 3/7)
- TSEN34: Pontocerebellar hypoplasia type 2 (ORPHA:2524, very frequent)
- DEAF1: intellectual disability, autosomal dominant 24 (OMIM:615828, 2/4); intellectual disability-epilepsy-extrapyramidal syndrome (OMIM:617171, 3/3); Intellectual disability-epilepsy-extrapyramidal syndrome (ORPHA:468620, very frequent)
- GABRB3: developmental and epileptic encephalopathy, 43 (OMIM:617113, 1/4)
- GABBR1 (gamma-aminobutyric acid type B receptor subunit 1): neurodevelopmental disorder with language delay and variable cognitive abnormalities (OMIM:620502, 2/4)
- DMXL2: Early infantile developmental and epileptic encephalopathy (ORPHA:1934, frequent)
- CNKSR2: intellectual developmental disorder, X-linked, syndromic, Houge type (OMIM:301008, 3/5)
- CDKL5: Early infantile developmental and epileptic encephalopathy (ORPHA:1934, frequent); Atypical Rett syndrome (ORPHA:3095, very frequent)
- ELN: Williams-Beuren syndrome (OMIM:194050, occasional)
- MECP2: Rett syndrome (OMIM:312750, 353/467); Atypical Rett syndrome (ORPHA:3095, very frequent); Rett syndrome (ORPHA:778, occasional); 2 more
- ASXL1: Bohring-Opitz syndrome (ORPHA:97297, frequent)
- DCTN1: Perry syndrome (ORPHA:178509, very frequent); Amyotrophic lateral sclerosis (ORPHA:803, occasional); Perry syndrome (OMIM:168605)
- CACNA1E: Early infantile developmental and epileptic encephalopathy (ORPHA:1934, frequent)
- LETM1: Wolf-Hirschhorn syndrome (ORPHA:280, frequent)
- EIF3F: intellectual developmental disorder, autosomal recessive 67 (OMIM:618295, 5/21)
- MKRN3-AS1 (MKRN3 antisense RNA 1): Prader-Willi syndrome (OMIM:176270, frequent)
- AIFM1: X-linked Charcot-Marie-Tooth disease type 4 (ORPHA:101078, occasional)
- ADH1C: late-onset Parkinson disease (OMIM:168600)
- SYT1: Infantile hypotonia-oculomotor anomalies-hyperkinetic movements-developmental delay syndrome (ORPHA:522077, frequent)
- PRPH: Amyotrophic lateral sclerosis (ORPHA:803, occasional)
- PNKP: Early infantile developmental and epileptic encephalopathy (ORPHA:1934, frequent)
- IRF5: Primary biliary cholangitis (ORPHA:186, occasional)
- FRYL: Pan-Chung-Bellen syndrome (OMIM:621049, 1/1)
- IDUA: Hurler syndrome (ORPHA:93473, frequent)
- PDZD7: Usher syndrome type 2 (ORPHA:231178, frequent)
- RHOBTB2: Early infantile developmental and epileptic encephalopathy (ORPHA:1934, frequent)
- MYO7A: Usher syndrome type 2 (ORPHA:231178, frequent)
- CTCF: CTCF-related neurodevelopmental disorder (OMIM:615502, 9/31); CTCF-related neurodevelopmental disorder (ORPHA:363611, occasional)
- ATXN10: Spinocerebellar ataxia type 10 (ORPHA:98761, occasional)
- TNRC6B: global developmental delay with speech and behavioral abnormalities (OMIM:619243, 5/17)
- SYNGAP1: SYNGAP1-related developmental and epileptic encephalopathy (ORPHA:544254, frequent)
- PHKA2 (phosphorylase kinase regulatory subunit alpha 2): Glycogen storage disease due to liver phosphorylase kinase deficiency (ORPHA:264580, occasional)
- FRA10AC1 (FRA10A associated CGG repeat 1): neurodevelopmental disorder with growth retardation, dysmorphic facies, and corpus callosum abnormalities (OMIM:620113, 2/5)
- LARP7: Alazami syndrome (ORPHA:319671, occasional)
- MKRN3: Prader-Willi syndrome (OMIM:176270, frequent)
- FLT1: Preeclampsia (ORPHA:275555, very rare)
- SMC1A: Atypical Rett syndrome (ORPHA:3095, very frequent); Cornelia de Lange syndrome (ORPHA:199, frequent)
- FLCN: Potocki-Lupski syndrome (OMIM:610883)
- SIK1 (salt inducible kinase 1): Early infantile developmental and epileptic encephalopathy (ORPHA:1934, frequent)
- ALG13 (ALG13 UDP-N-acetylglucosaminyltransferase subunit): developmental and epileptic encephalopathy, 36 (OMIM:300884, 1/1)
- ASH1L: intellectual developmental disorder, autosomal dominant 52 (OMIM:617796, 2/6)
- EMC10: neurodevelopmental disorder with dysmorphic facies and variable seizures (OMIM:619264, 2/2)
- IMPDH2: Autosomal dominant dopa-responsive dystonia (ORPHA:98808, frequent)
- HDC: Tourette syndrome (OMIM:137580)
- FDXR: multiple mitochondrial dysfunctions syndrome 9B (OMIM:620887, 2/2)
- HIBCH: Neurodegeneration due to 3-hydroxyisobutyryl-CoA hydrolase deficiency (ORPHA:88639, frequent)
- GLT8D1: Amyotrophic lateral sclerosis (ORPHA:803, occasional)
- PHKG2: Glycogen storage disease due to liver phosphorylase kinase deficiency (ORPHA:264580, occasional)
- ATP9A: neurodevelopmental disorder with poor growth and behavioral abnormalities (OMIM:620242, 5/6)
- MED16: Guillouet-Gordon syndrome (OMIM:621220, 2/2)
- GBA1 (glucosylceramidase beta 1): Hereditary late-onset Parkinson disease (ORPHA:411602, occasional); late-onset Parkinson disease (OMIM:168600)
- PHIP: PHIP-related behavioral problems-intellectual disability-obesity-dysmorphic features syndrome (ORPHA:589905, occasional)
- PYGL: Glycogen storage disease due to liver glycogen phosphorylase deficiency (ORPHA:369, occasional)
- SHANK3: Phelan-McDermid syndrome (OMIM:606232, occasional)
- SNCA: Parkinsonian-pyramidal syndrome (ORPHA:171695, frequent); Hereditary late-onset Parkinson disease (ORPHA:411602, occasional); autosomal dominant Parkinson disease 1 (OMIM:168601)
- SOX3: Septo-optic dysplasia spectrum (ORPHA:3157, occasional)
- NSD2: Wolf-Hirschhorn syndrome (ORPHA:280, frequent)
- CACHD1: Davis-Wells syndrome (OMIM:621566, 1/4)
- MAGEL2: Prader-Willi syndrome due to maternal uniparental disomy of chromosome 15 (ORPHA:98754, occasional); Prader-Willi syndrome (OMIM:176270, frequent); Prader-Willi syndrome due to paternal deletion of 15q11q13 type 2 (ORPHA:177904, frequent); 1 more
- TSEN54: Pontocerebellar hypoplasia type 2 (ORPHA:2524, very frequent)
- SARDH (sarcosine dehydrogenase): Sarcosinemia (ORPHA:3129, occasional)
- SNRPN: Prader-Willi syndrome due to maternal uniparental disomy of chromosome 15 (ORPHA:98754, occasional); Prader-Willi syndrome due to paternal deletion of 15q11q13 type 2 (ORPHA:177904, frequent); Prader-Willi syndrome due to paternal deletion of 15q11q13 type 1 (ORPHA:177901, frequent)
- PWAR1: Prader-Willi syndrome (OMIM:176270, frequent)
- ZMYM3: intellectual developmental disorder, X-linked 112 (OMIM:301111, 3/3)
- ARNT2 (aryl hydrocarbon receptor nuclear translocator 2): Septo-optic dysplasia spectrum (ORPHA:3157, occasional)
- TTI2: intellectual developmental disorder, autosomal recessive 39 (OMIM:615541, 1/3); Severe intellectual disability-short stature-behavioral abnormalities-facial dysmorphism syndrome (ORPHA:391307, frequent)
- PIGG (phosphatidylinositol glycan anchor biosynthesis class G (EMM blood group)): Wolf-Hirschhorn syndrome (ORPHA:280, frequent)
- MEFV: Familial Mediterranean fever (ORPHA:342, frequent)
- SPART: Autosomal recessive spastic paraplegia type 20 (ORPHA:101000, occasional)
- TBK1 (TANK binding kinase 1): Amyotrophic lateral sclerosis (ORPHA:803, occasional)
- IFNG: Tuberous sclerosis complex (ORPHA:805, frequent)
- OCA2: Prader-Willi syndrome due to maternal uniparental disomy of chromosome 15 (ORPHA:98754, occasional); Prader-Willi syndrome due to paternal deletion of 15q11q13 type 2 (ORPHA:177904, frequent); Prader-Willi syndrome due to paternal deletion of 15q11q13 type 1 (ORPHA:177901, frequent)
- GPHN (gephyrin): Hereditary hyperekplexia (ORPHA:3197, frequent)
- ACTA1: Congenital fiber-type disproportion myopathy (ORPHA:2020, occasional)
- EML1: band heterotopia of brain (OMIM:600348)
- WFS1: Wolfram syndrome (ORPHA:3463, occasional)
- SLC25A13: Citrullinemia type II (ORPHA:247585, frequent)
- GRM7: Early infantile developmental and epileptic encephalopathy (ORPHA:1934, frequent)
- LRRK2 (leucine rich repeat kinase 2): Hereditary late-onset Parkinson disease (ORPHA:411602, occasional)
- MYL2: Congenital fiber-type disproportion myopathy (ORPHA:2020, occasional)
- TSEN2: Pontocerebellar hypoplasia type 2 (ORPHA:2524, very frequent)
- SEPSECS: pontocerebellar hypoplasia type 2D (OMIM:613811); Pontocerebellar hypoplasia type 2 (ORPHA:2524, very frequent)
- RNU5B-1 (RNA, U5B small nuclear 1): neurodevelopmental disorder with seizures and joint laxity (OMIM:621302, 3/5)
- P4HTM: HIDEA syndrome (ORPHA:436141, frequent)
- HUWE1: intellectual developmental disorder, X-linked, syndromic, Turner type (OMIM:309590, 5/21)
- TRA2B: Ramond-Elliott neurodevelopmental syndrome (OMIM:621421, 1/2)
- GLRA1: Hereditary hyperekplexia (ORPHA:3197, frequent)
- STOX1: Preeclampsia (ORPHA:275555, very rare)
- SELENON: Congenital fiber-type disproportion myopathy (ORPHA:2020, occasional)
- ATXN8OS: late-onset Parkinson disease (OMIM:168600)
- TBP: late-onset Parkinson disease (OMIM:168600)
- TRIO: Micrognathia-recurrent infections-behavioral abnormalities-mild intellectual disability syndrome (ORPHA:476126, occasional)
- SLC16A2: Allan-Herndon-Dudley syndrome (ORPHA:59, frequent)
- HESX1: Septo-optic dysplasia spectrum (ORPHA:3157, occasional)
- MAU2: Cornelia de Lange syndrome (ORPHA:199, frequent)
- TAF15: Amyotrophic lateral sclerosis (ORPHA:803, occasional)
- SEPTIN9: Neuralgic amyotrophy (ORPHA:2901, occasional)
- UQCC3 (ubiquinol-cytochrome c reductase complex assembly factor 3): mitochondrial complex III deficiency nuclear type 9 (OMIM:616111, 1/1)
- NHLRC1: Lafora disease (ORPHA:501, occasional)
- TSHR: Familial gestational hyperthyroidism (ORPHA:99819, frequent); Familial hyperthyroidism due to mutations in TSH receptor (ORPHA:424, frequent)
- SETBP1: intellectual developmental disorder, autosomal dominant 29 (OMIM:616078, 4/34)
- PIGP: Early infantile developmental and epileptic encephalopathy (ORPHA:1934, frequent)
- NF1: 17q11 microdeletion syndrome (ORPHA:97685, frequent)
- LRRC7 (leucine rich repeat containing 7): autosomal dominant intellectual developmental disorder 77 (OMIM:621415, 4/15)
- DPH5: neurodevelopmental disorder with short stature, prominent forehead, and feeding difficulties (OMIM:620070, 1/5)
- GFAP: Alexander disease type II (ORPHA:363722, occasional)
- CISD2: Wolfram syndrome (ORPHA:3463, occasional)
- MT-TT: late-onset Parkinson disease (OMIM:168600)
- DAO: Amyotrophic lateral sclerosis (ORPHA:803, occasional)
- KAT5: neurodevelopmental disorder with dysmorphic facies, sleep disturbance, and brain abnormalities (OMIM:619103, 2/3)
- EEF1A2: autosomal dominant intellectual developmental disorder 38 (OMIM:616393, 2/2)
- ATAD3A: Ocular anomalies-axonal neuropathy-developmental delay syndrome (ORPHA:496790, occasional)
- LRP12: Amyotrophic lateral sclerosis (ORPHA:803, occasional)
- SMC3: Cornelia de Lange syndrome (ORPHA:199, frequent)
- PIDD1: intellectual developmental disorder, autosomal recessive 75, with neuropsychiatric features and variant lissencephaly (OMIM:619827, 3/12)
- BRAF: Craniopharyngioma (ORPHA:54595, frequent)
- OPTN: Amyotrophic lateral sclerosis (ORPHA:803, occasional)
- TFAP2B: Char syndrome (ORPHA:46627, occasional)
- VPS35: Hereditary late-onset Parkinson disease (ORPHA:411602, occasional)
- SOD1: Amyotrophic lateral sclerosis (ORPHA:803, occasional)
- HLA-DRB1: Narcolepsy type 2 (ORPHA:83465, very frequent); Narcolepsy type 1 (ORPHA:2073, very frequent)
- RNU7-1: Aicardi-Goutieres syndrome 9 (OMIM:619487, 1/16)
- MARK2: autosomal dominant intellectual developmental disorder 76 (OMIM:621285, 6/27)
- CNBP: Proximal myotonic myopathy (ORPHA:606, occasional)
- POU2AF1: Primary biliary cholangitis (ORPHA:186, occasional)
- SUCLG1: Fatal infantile lactic acidosis with methylmalonic aciduria (ORPHA:17, occasional)
- NEUROD2: Early infantile developmental and epileptic encephalopathy (ORPHA:1934, frequent)
- ALDH4A1: Hyperprolinemia type 2 (ORPHA:79101, frequent)
- HNRNPA1: Amyotrophic lateral sclerosis (ORPHA:803, occasional)
- ADNP: Helsmoortel-Van der Aa syndrome (ORPHA:404448, occasional)
- ATAD1: Hereditary hyperekplexia (ORPHA:3197, frequent)
- PWRN1: Prader-Willi syndrome (OMIM:176270, frequent)
- CORIN (corin, serine peptidase): Preeclampsia (ORPHA:275555, very rare)
- STAG2: Xq25 microduplication syndrome (ORPHA:521258, frequent)
- ERCC8: Cockayne syndrome type 1 (ORPHA:90321, occasional)
- IL12RB1: Primary biliary cholangitis (ORPHA:186, occasional)
- RNU2-2: developmental and epileptic encephalopathy 119 (OMIM:621304, 8/10)
- SCN1B: Early infantile developmental and epileptic encephalopathy (ORPHA:1934, frequent)
- CTNNB1: Craniopharyngioma (ORPHA:54595, frequent); Intellectual disability-eye abnormalities-microcephaly-peripheral spasticity syndrome (ORPHA:404473, occasional)
- SLC25A22: Early infantile developmental and epileptic encephalopathy (ORPHA:1934, frequent)
- SGSH: mucopolysaccharidosis type 3A (OMIM:252900, 76/79)
- NTNG1 (netrin G1): Atypical Rett syndrome (ORPHA:3095, very frequent)
- FGFR1: Septo-optic dysplasia spectrum (ORPHA:3157, occasional)
- NAGLU (N-acetyl-alpha-glucosaminidase): Charcot-Marie-Tooth disease axonal type 2V (OMIM:616491, 16/19); mucopolysaccharidosis type 3B (OMIM:252920)
- FMR1 (fragile X messenger ribonucleoprotein 1): Fragile X syndrome (ORPHA:908, frequent)
- NR4A2: Autosomal dominant dopa-responsive dystonia (ORPHA:98808, frequent); late-onset Parkinson disease (OMIM:168600)
- ATRX: X-linked alpha-thalassemia-intellectual disability syndrome (ORPHA:847, frequent)
- HNRNPC: intellectual developmental disorder, autosomal dominant 74 (OMIM:620688, 6/6)
- WAC: Facial dysmorphism-developmental delay-behavioral abnormalities syndrome due to 10p11.21p12.31 microdeletion (ORPHA:284169, frequent); DeSanto-Shinawi syndrome due to WAC point mutation (OMIM:616708, 2/6); Facial dysmorphism-developmental delay-behavioral abnormalities syndrome due to WAC point mutation (ORPHA:466950, frequent)
- CAMK2B: intellectual developmental disorder, autosomal dominant 54 (OMIM:617799, 1/10)
- VCP: Amyotrophic lateral sclerosis (ORPHA:803, occasional)
- FBXO7: Parkinsonian-pyramidal syndrome (ORPHA:171695, frequent)
- CHKA: neurodevelopmental disorder with microcephaly, movement abnormalities, and seizures (OMIM:620023, 1/6)
- HCRT: Narcolepsy type 2 (ORPHA:83465, very frequent); Narcolepsy type 1 (ORPHA:2073, very frequent)
- MED23: intellectual developmental disorder, autosomal recessive 18, with or without epilepsy (OMIM:614249, 2/2)
- MDGA2: developmental and epileptic encephalopathy 122 (OMIM:621608, 6/8)
- TPM3: Congenital fiber-type disproportion myopathy (ORPHA:2020, occasional)
- ANG: Amyotrophic lateral sclerosis (ORPHA:803, occasional)
- VAPB: Amyotrophic lateral sclerosis (ORPHA:803, occasional)
- GCH1: Autosomal dominant dopa-responsive dystonia (ORPHA:98808, frequent)
- CD4: Whipple disease (ORPHA:3452, frequent)
- KIF11: microcephaly with or without chorioretinopathy, lymphedema, or impaired intellectual development (OMIM:152950, occasional)
- RIC1 (RIC1 partner of RAB6A GEF complex): Catifa syndrome (OMIM:618761, 3/8)
- SNCAIP: late-onset Parkinson disease (OMIM:168600)
- NDN: Prader-Willi syndrome due to maternal uniparental disomy of chromosome 15 (ORPHA:98754, occasional); Prader-Willi syndrome due to paternal deletion of 15q11q13 type 2 (ORPHA:177904, frequent); Prader-Willi syndrome due to paternal deletion of 15q11q13 type 1 (ORPHA:177901, frequent)
- IRF4: Whipple disease (ORPHA:3452, frequent)
- TANC2: intellectual developmental disorder with autistic features and language delay, with or without seizures (OMIM:618906, 5/13)

Identifier: HP:0002360
Synonyms: Difficulty sleeping; Sleep abnormality; Sleep disturbances; Sleep dysfunction; Sleep-wake disturbance; Trouble sleeping
Parent terms: is a Abnormality of mental function
Child terms with annotated genes: Excessive daytime somnolence (98); Abnormal rapid eye movement sleep (21); Sleep-wake cycle disturbance (46); Parasomnia (91); Excessive sleep (1); Insomnia (85); Poor sleep (3); Sleep-related breathing disorders (190); Abnormal sleep architecture (3)
